Organism: Homo sapiens
Source: ChEA3 tissue library, osteoblast
Content: genes co-expressed with the factor in samples of this tissue

Co-expressed genes (300):
CERK, MEPCE, EGLN3, SMOX, SPRY2, EIF4H, HDHD5, PTGS2, FOSL1, MAP2K1, NETO2, PLAUR, GNG2, GPAT3, ITPRIP, MT2A, SRSF9, ABTB3, TMTC4, ETS2, CACNA1G, PHC2, EPB41L3, LRIG1, RPSAP52,
LGI2, JARID2, PITPNC1, RBM8A, ARPC1A, GPRIN1, CHTF8, NAP1L4, ALDOA, MT1G, HMGA2, PLIN2, TBXAS1, CD44, VPS37B, KCNF1, MMD, ING1, BMP2, RTN4RL2, SYTL4, PDAP1, BRD2, PCBP1, CHST1,
MRPL42P2, WDR45B, NELFB, MYC, ARC, RNPS1, NR1D1, ADCY8, SLC43A3, GALNT9, ITPKA, RELT, AC017104.4, NAGS, CYMP, ST3GAL4, TFDP1, RAB35, SEMA4C, SNW1, TTC4, GADD45G, ADGRG1, FOXJ1, PPP6R1,
ELAVL1, FERMT3, MAMSTR, PSMD12, KRTAP13-2, NTSR1, GSK3A, HSP90AB1, TAFA3, CHRNA3, DIO3, UBE2I, PGAM1, LPCAT1, HSPA1B, SUPT16H, CXCL8, MMP12, CLDN4, WNT5A, CEP128, MARCKSL1, ZDHHC18, TMEM39B, SH3GL1,
SSU72P6, CD83, HSPA1L, MCM4, GRPEL1, DNAJB1, NDUFAF4P2, CNOT9, PTGES3, FANCA, TOP1, EXO1, FGFR3P1, H3-3B, LRFN5, SZRD1, DUTP5, HNRNPUL1, PLAGL2, POLQ, FBXO5, CCL20, RASSF1, PDXP, VDAC1,
GNAS, RP11-410C4.1, ERLIN1, TAF5, NRIP3, ZNF705D, RELA, SMC2, TCF19, RBM14, ESM1, RNF4, NAMPT, SMS, STIP1, CTC-260E6.2, HSPD1, HIC2, SLC26A9, CDCA2, OPN1MW2, SPDL1, IFNWP19, KHDRBS1, TNFRSF18,
MMP3, SPINDOC, HSPA7, SHCBP1, GRAP, PRDX1, PTPN9, DNMT1, MYO10, PEG10, DCLRE1B, EIF5A, DHX38, PPAT, SLC6A15, LPL, CTD-2515C13.1, LORICRIN, HSPA1A, TAF1A, SNAI1, MFSD2A, PFKP, KRTAP9-12P, EFHD2,
BRIX1P1, KRTAP4-2, PSKH2, RP11-21G20.4, HSPA6, KHSRP, AC016831.5, AK4P6, OR4P1P, RP11-1094M14.1, RP11-266I3.8, RP11-3J11.1, RP11-497J7.1, RP11-640A1.4, RPL39P33, KRT8P23, ATF4, RP11-349G13.2, RBL1, BCL11B, PACSIN2, IL1RN, FURIN, E2F8, PIK3R6,
DTL, PCNPP3, BRCA1, AC114814.2, UHRF1, UBE2O, RP11-513D4.3, RP11-779O18.2, TMEM164, SEMA3A, NUP62, SRP68, LMNB2, DDIAS, CPAP, SASS6, RCC2, CNNM4, TIFA, ATAD2, TBC1D10B, NR0B1, SF3B2, ZNF653, RPL7L1,
AKR1C1, PRSS22, USP10, WDHD1, SMC3, UBC, INSYN2B, SLC35G2, RPS3AP15, HMGA1, SLC35F2, NCAPG, ST6GALNAC3, MSH6, MT1X, TCF3, CCDC184, MCHR1, IQSEC3, TUBGCP3, MCMBP, SSRP1, CAMK2A, THBD, KIFC1,
GDNF, HNRNPL, CSK, TOMM40, FXR2, BMS1, ZNF367, AC055876.1, AC002075.3, TRAF2, TPM3, RAD23A, ETV3, PRPS2, CABLES2, CCNE2, ENO1, TNFRSF10A, CMTM7, PLK4, CCND3, ARF1, CBLN2, MIS18A, ZNF730,
SSBP3, NAV2, PKIA, NANOGP4, DRAP1, GJC1, AGFG2, PAICS, NCAPG2, DEDD2, SLBP, TTF1, KRI1, EME1, NHSL3, ALKBH2, SLCO4A1, ZNF697, HSD3BP4, MT1H, TNFRSF1B, GRAMD1C, C10orf90, HCG4P8, PPP1R15A

Transcription factor: ELK3 (ETS transcription factor ELK3)
